# congenital fibrosis of the extraocular muscles

Organism: Rattus norvegicus
Source: Alliance of Genome Resources disease annotations
Evidence codes: IEA electronic annotation

An ocular motility disease that is characterized by the inability to move the eyes in certain directions, droopy eyelids and eyes that are fixed in an abnormal position.

Associated genes (10):
- Ackr3 (atypical chemokine receptor 3): implicated via orthology, IEA based on ACKR3 (Hsa)
- Kif21a (kinesin family member 21A): implicated via orthology, IEA based on Kif21a (Mmu)
- Tubb1 (tubulin, beta 1 class VI): implicated via orthology, IEA based on TUB2 (Sce)
- Tubb2a (tubulin, beta 2A class IIa): implicated via orthology, IEA based on TUB2 (Sce)
- Tubb2b (tubulin, beta 2B class IIb): implicated via orthology, IEA based on TUB2 (Sce)
- Tubb3 (tubulin, beta 3 class III): implicated via orthology, IEA based on TUB2 (Sce), Tubb3 (Mmu)
- Tubb4a (tubulin, beta 4A class IVa): implicated via orthology, IEA based on TUB2 (Sce)
- Tubb4b (tubulin, beta 4B class IVb): implicated via orthology, IEA based on TUB2 (Sce)
- Tubb5 (tubulin, beta 5 class I): implicated via orthology, IEA based on TUB2 (Sce)
- Tubb6 (tubulin, beta 6 class V): implicated via orthology, IEA based on TUB2 (Sce)

Further genes annotated to more specific terms (2):
- Col25a1 (collagen type XXV alpha 1 chain)
- Phox2a (paired-like homeobox 2a)

Identifier: DOID:0080143
Synonyms: CFEOM; congenital external ophthalmoplegia; congenital fibrosis of extraocular muscles; congenital fibrosis syndrome; congenital ophthalmoplegia; general fibrosis syndrome
Parent terms: is a physical disorder; is a ocular motility disease; is a ophthalmoplegia; is a Fibrosis
Child terms with annotated genes: congenital fibrosis of the extraocular muscles 1 (1); congenital fibrosis of the extraocular muscles 2 (1); congenital fibrosis of the extraocular muscles 3A (1); congenital fibrosis of the extraocular muscles 5 (1)
